# Pleural Tuberculosis

Organism: Homo sapiens
Source: Harmonizome dataset DisGeNET Gene-Disease Associations
Set type: disease
Association: gene-disease associations curated from genetic association studies
Measurement: genetic association by data aggregation from genome-wide association and other genetic association studies

An extrapulmonary tuberculosis that results_in lymphocyte-predominant exudative pleural effusion, located_in pleura. This results from an allergic response to tuberculoprotein causing the permeabiltity of the pleural vasculature to alter leading to a sub-pleural caseous focus rupture into the pleural sac. (Human Disease Ontology, DOID_106)

Genes (55):
TGFB1, LSAMP, CXCR3, TP53, IL2RA, NR3C1, IL26, ISG20, INTS4, CCL8, IL10, CD19, HSD11B1, CAPN1, DEFB4B, IL17D, IL22, NCAPG2, RNF34, CCR5, PEPD, LAMP3, CBLIF, SLC11A1, CD274,
IL18, VTCN1, BTLA, IFNG, IFNB1, CFP, CXCL8, TLR2, TLR4, TNF, CCL2, CCR4, MYDGF, MAX, CD83, THEMIS, BST1, WNT3, FHIT, CXCL10, IL1RN, RHOF, SOCS3, CAMP, IL27,
ADA, DEFB4A, CD163, FOXP3, ROMO1

Link: https://www.disgenet.org/browser/0/1/0/C0041326
